transposase activity
Canis lupus familiaris, Gene Ontology annotations

Catalysis of the transposition of transposable elements or transposons. Transposases are involved in recombination required for transposition and are site-specific for the transposon/transposable element.

Identifier: GO:0004803
Parent terms: is a catalytic activity, acting on DNA
Aspect: molecular function
Evidence codes: IBA biological aspect of ancestor; IEA electronic annotation

Genes annotated directly (2):
- THAP9 (THAP domain containing 9): enables, IBA; IEA
- PGBD5 (piggyBac transposable element derived 5): enables, IEA; IBA
